microRNA set: osteoclast fusion (GO:0072675)
Species: Homo sapiens
Database: miEAA, GO Annotations indirect mature

microRNAs (126):
- hsa-let-7b-5p
- hsa-miR-101-3p
- hsa-miR-124-3p
- hsa-miR-1257
- hsa-miR-1260b
- hsa-miR-1265
- hsa-miR-1275
- hsa-miR-130b-3p
- hsa-miR-130b-5p
- hsa-miR-1323
- hsa-miR-1470
- hsa-miR-148a-3p
- hsa-miR-148b-3p
- hsa-miR-152-3p
- hsa-miR-153-3p
- hsa-miR-155-5p
- hsa-miR-190a-3p
- hsa-miR-200c-3p
- hsa-miR-204-5p
- hsa-miR-211-5p
- hsa-miR-2110
- hsa-miR-212-5p
- hsa-miR-24-3p
- hsa-miR-26b-5p
- hsa-miR-30a-3p
- hsa-miR-30a-5p
- hsa-miR-30b-5p
- hsa-miR-30c-5p
- hsa-miR-30d-3p
- hsa-miR-30d-5p
- hsa-miR-30e-3p
- hsa-miR-30e-5p
- hsa-miR-3145-5p
- hsa-miR-3152-3p
- hsa-miR-3157-5p
- hsa-miR-3189-3p
- hsa-miR-32-5p
- hsa-miR-3202
- hsa-miR-328-5p
- hsa-miR-331-3p
- hsa-miR-335-5p
- hsa-miR-33a-5p
- hsa-miR-342-3p
- hsa-miR-3614-3p
- hsa-miR-3665
- hsa-miR-377-3p
- hsa-miR-3937
- hsa-miR-423-5p
- hsa-miR-425-5p
- hsa-miR-4271
- hsa-miR-4287
- hsa-miR-4428
- hsa-miR-4469
- hsa-miR-448
- hsa-miR-4493
- hsa-miR-452-5p
- hsa-miR-4639-3p
- hsa-miR-4643
- hsa-miR-4665-5p
- hsa-miR-4667-3p
- hsa-miR-4672
- hsa-miR-4685-3p
- hsa-miR-4691-5p
- hsa-miR-4717-3p
- hsa-miR-4725-3p
- hsa-miR-4747-5p
- hsa-miR-4753-3p
- hsa-miR-4768-5p
- hsa-miR-4789-5p
- hsa-miR-486-3p
- hsa-miR-491-5p
- hsa-miR-5003-5p
- hsa-miR-5196-5p
- hsa-miR-541-3p
- hsa-miR-548o-3p
- hsa-miR-552-3p
- hsa-miR-5571-5p
- hsa-miR-561-5p
- hsa-miR-5689
- hsa-miR-5692a
- hsa-miR-5695
- hsa-miR-5702
- hsa-miR-582-5p
- hsa-miR-603
- hsa-miR-605-3p
- hsa-miR-6126
- hsa-miR-615-5p
- hsa-miR-642a-3p
- hsa-miR-642b-3p
- hsa-miR-6504-3p
- hsa-miR-654-5p
- hsa-miR-657
- hsa-miR-6732-5p
- hsa-miR-6749-3p
- hsa-miR-6751-5p
- hsa-miR-6768-5p
- hsa-miR-6769a-3p
- hsa-miR-6769a-5p
- hsa-miR-6769b-5p
- hsa-miR-6780b-5p
- hsa-miR-6792-3p
- hsa-miR-6795-5p
- hsa-miR-6803-5p
- hsa-miR-6809-3p
- hsa-miR-6817-3p
- hsa-miR-6818-5p
- hsa-miR-6830-5p
- hsa-miR-6832-3p
- hsa-miR-6833-3p
- hsa-miR-6849-3p
- hsa-miR-6864-5p
- hsa-miR-6867-5p
- hsa-miR-6873-3p
- hsa-miR-6875-3p
- hsa-miR-6885-5p
- hsa-miR-6887-5p
- hsa-miR-7109-5p
- hsa-miR-7110-3p
- hsa-miR-769-3p
- hsa-miR-8070
- hsa-miR-8080
- hsa-miR-8485
- hsa-miR-92a-3p
- hsa-miR-92b-3p
- hsa-miR-93-5p
- hsa-miR-942-3p
